cortical actin cytoskeleton
Bos taurus, Gene Ontology annotations

The portion of the actin cytoskeleton, comprising filamentous actin and associated proteins, that lies just beneath the plasma membrane.

Identifier: GO:0030864
Parent terms: is a cortical cytoskeleton; part of actin cytoskeleton
Child terms with annotated genes: actomyosin contractile ring (2); spectrin (6); actin cap (1); cuticular plate (3); terminal web (3)
Aspect: cellular component
Evidence codes: IBA biological aspect of ancestor; IEA electronic annotation; ISS sequence or structural similarity

Genes annotated directly (5):
- SLC2A1 (solute carrier family 2 member 1): located in, ISS; IEA
- MYO1A (myosin IA): located in, ISS
- DSTN (destrin, actin depolymerizing factor): located in, ISS
- LLGL1 (LLGL scribble cell polarity complex component 1): is active in, IBA | located in, IEA
- PPP1R9B (protein phosphatase 1 regulatory subunit 9B): is active in, IBA | located in, IEA

Genes annotated directly: is active in, IBA (15):
- GMFG (glia maturation factor gamma)
- SPTA1 (spectrin alpha, erythrocytic 1)
- CAPZB (capping actin protein of muscle Z-line subunit beta)
- GMFB (glia maturation factor beta)
- MYRIP (myosin VIIA and Rab interacting protein)
- SHROOM2 (shroom family member 2)
- ACTN4 (actinin alpha 4)
- ACTN1 (actinin alpha 1)
- SPTB (spectrin beta, erythrocytic)
- WDR1 (WD repeat domain 1)
- DBNL (drebrin like)
- COTL1 (coactosin like F-actin binding protein 1)
- ACTN3 (actinin alpha 3)
- ACTN2 (actinin alpha 2)
- SPTBN4 (spectrin beta, non-erythrocytic 4)

Genes annotated directly: located in, IEA (10):
PJVK NF2 SPTAN1 CORO1A MTSS2 IQGAP1 DLC1 PLEKHH2 SPTBN1 LANCL2

Genes annotated directly: colocalizes with, IEA (5):
- CDH1 (cadherin 1)
- FLOT1 (flotillin 1)
- GSN (gelsolin)
- MISP (mitotic spindle positioning)
- SHROOM4 (shroom family member 4)

Further genes annotated to more specific terms (7):
KRT19 MYH9 PLS1 PRKCB RTKN SPTBN2 TMC2
